# negative regulation of B cell activation (GO:0050869)

Organism: Mus musculus
Source: miEAA, GO Annotations indirect mature

microRNAs (12):
mmu-miR-136-5p, mmu-miR-155-5p, mmu-miR-210-3p, mmu-miR-23a-3p, mmu-miR-23b-3p, mmu-miR-297a-5p, mmu-miR-29b-3p, mmu-miR-3074-5p, mmu-miR-466f-3p, mmu-miR-691, mmu-miR-873a-5p, mmu-miR-875-3p
